# regulation of mRNA export from nucleus

Organism: Aspergillus nidulans FGSC A4
Source: Gene Ontology annotations
Aspect: biological process
Evidence codes: IEA electronic annotation

Any process that modulates the frequency, rate or extent of the directed movement of mRNA from the nucleus to the cytoplasm.

Genes annotated directly (1):
- hulA: involved in, IEA

Identifier: GO:0010793
Parent terms: is a regulation of RNA export from nucleus; is a regulation of ribonucleoprotein complex localization
Regulates: regulates mRNA export from nucleus
